Organism: Homo sapiens
Source: Harmonizome dataset CCLE Cell Line Gene Mutation Profiles
Set type: cell line
Association: gene-cell line associations by mutation of gene in cell line
Measurement: gene mutation by hybrid capture sequencing

Genes (92):
- ADAM17 (ADAM metallopeptidase domain 17)
- ADAM28 (ADAM metallopeptidase domain 28)
- ADGRB1 (adhesion G protein-coupled receptor B1)
- AFDN (afadin, adherens junction formation factor)
- AKAP12 (A-kinase anchoring protein 12)
- AKAP9 (A-kinase anchoring protein 9)
- BCR (BCR activator of RhoGEF and GTPase)
- BRD2 (bromodomain containing 2)
- CAMK2A (calcium/calmodulin dependent protein kinase II alpha)
- CDC42BPB (CDC42 binding protein kinase beta)
- CDH1 (cadherin 1)
- CDK1 (cyclin dependent kinase 1)
- CEP43 (centrosomal protein 43)
- CHD1 (chromodomain helicase DNA binding protein 1)
- CLTCL1 (clathrin heavy chain like 1)
- COL18A1 (collagen type XVIII alpha 1 chain)
- COQ8A (coenzyme Q8A)
- CSMD3 (CUB and Sushi multiple domains 3)
- CSNK1G3 (casein kinase 1 gamma 3)
- CXCL12 (C-X-C motif chemokine ligand 12)
- CYP1B1 (cytochrome P450 family 1 subfamily B member 1)
- DNAH8 (dynein axonemal heavy chain 8)
- EGF (epidermal growth factor)
- EIF2AK3 (eukaryotic translation initiation factor 2 alpha kinase 3)
- EP300 (EP300 lysine acetyltransferase)
- EPHA8 (EPH receptor A8)
- FADD (Fas associated via death domain)
- FIP1L1 (factor interacting with PAPOLA and CPSF1)
- FLI1 (Fli-1 proto-oncogene, ETS transcription factor)
- GOPC (golgi associated PDZ and coiled-coil motif containing)
- GRIA3 (glutamate ionotropic receptor AMPA type subunit 3)
- GUCY2C (guanylate cyclase 2C)
- HNF1A (HNF1 homeobox A)
- IGF1R (insulin like growth factor 1 receptor)
- ILK (integrin linked kinase)
- INSRR (insulin receptor related receptor)
- ITGB4 (integrin subunit beta 4)
- ITPR2 (inositol 1,4,5-trisphosphate receptor type 2)
- KLK7 (kallikrein related peptidase 7)
- KMT2C (lysine methyltransferase 2C)
- KPNA5 (karyopherin subunit alpha 5)
- LAMA1 (laminin subunit alpha 1)
- LMTK1 (lemur tail kinase 1)
- LRP2 (LDL receptor related protein 2)
- MAML3 (mastermind like transcriptional coactivator 3)
- MAP3K1 (mitogen-activated protein kinase kinase kinase 1)
- MAP3K14 (mitogen-activated protein kinase kinase kinase 14)
- MAP3K20 (mitogen-activated protein kinase kinase kinase 20)
- MAP3K4 (mitogen-activated protein kinase kinase kinase 4)
- MAPK12 (mitogen-activated protein kinase 12)
- MECOM (MDS1 and EVI1 complex locus)
- MLLT10 (MLLT10 histone lysine methyltransferase DOT1L cofactor)
- MLLT6 (MLLT6, PHD finger containing)
- MSH6 (mutS homolog 6)
- NCAM1 (neural cell adhesion molecule 1)
- NCOA3 (nuclear receptor coactivator 3)
- NEK3 (NIMA related kinase 3)
- NEXMIF (neurite extension and migration factor)
- NLRP3 (NLR family pyrin domain containing 3)
- NPAP1 (nuclear pore associated protein 1)
- NPR1 (natriuretic peptide receptor 1)
- NR1H2 (nuclear receptor subfamily 1 group H member 2)
- NUTM1 (NUT midline carcinoma family member 1)
- PASK (PAS domain containing serine/threonine kinase)
- PAX3 (paired box 3)
- PNMT (phenylethanolamine N-methyltransferase)
- PRCC (proline rich mitotic checkpoint control factor)
- PRKDC (protein kinase, DNA-activated, catalytic subunit)
- PSIP1 (PC4 and SRSF1 interacting protein 1)
- RBL1 (RB transcriptional corepressor like 1)
- RECQL4 (RecQ like helicase 4)
- RHOA (ras homolog family member A)
- ROBO2 (roundabout guidance receptor 2)
- RPN1 (ribophorin I)
- RPS6KA5 (ribosomal protein S6 kinase A5)
- SDHD (succinate dehydrogenase complex subunit D)
- SMURF2 (SMAD specific E3 ubiquitin protein ligase 2)
- SNX19 (sorting nexin 19)
- STAT3 (signal transducer and activator of transcription 3)
- TACC3 (transforming acidic coiled-coil containing protein 3)
- TEC (tec protein tyrosine kinase)
- TET2 (tet methylcytosine dioxygenase 2)
- TGFB2 (transforming growth factor beta 2)
- TNRC6B (trinucleotide repeat containing adaptor 6B)
- TP53 (tumor protein p53)
- TRPM8 (transient receptor potential cation channel subfamily M member 8)
- TRPS1 (transcriptional repressor GATA binding 1)
- TTBK1 (tau tubulin kinase 1)
- TTN (titin)
- UBE2O (ubiquitin conjugating enzyme E2 O)
- VEGFC (vascular endothelial growth factor C)
- WNK1 (WNK lysine deficient protein kinase 1)

Gene list: OE19
